Ovarian_Horak05_31genes
Homo sapiens, GeneSigDB

Table 1. Whole-Genome Gene Expression Study Using Affymetrix GeneChips HG-U133A and HG-U133B NOTE: Data represent genes involved in the TRAIL-regulated apoptotic pathway with relative expression data (fold differences) before (set to 1.0) and after AzadC treatment. Relative expression is absent (A)  marginal (M)  and present (P) by the Affymetrix detection algorithm. Results represent means of duplicate experiments. * Probe set not appropriate for DR4

Tissue: Ovarian
Study organism: Human
Platform: Affymetrix human genome U133 (HG-U133A and HG-133B)
Source paper: PMID 15972852, Table11

Genes (16):
- TNFRSF10B (TNF receptor superfamily member 10b)
- FADD (Fas associated via death domain)
- CASP6 (caspase 6)
- CASP7 (caspase 7)
- TRADD (TNFRSF1A associated via death domain)
- CASP8 (caspase 8)
- TNFRSF10D (TNF receptor superfamily member 10d)
- CFLAR (CASP8 and FADD like apoptosis regulator)
- TNFRSF10C (TNF receptor superfamily member 10c)
- BID (BH3 interacting domain death agonist)
- BCL2 (BCL2 apoptosis regulator)
- TRAF2 (TNF receptor associated factor 2)
- TNFRSF11B (TNF receptor superfamily member 11b)
- CASP3 (caspase 3)
- TNFSF10 (TNF superfamily member 10)
- TNFRSF10A (TNF receptor superfamily member 10a)
